hamartoma
Drosophila melanogaster, Alliance of Genome Resources disease annotations

A benign neoplasm characterized by disorganized tissue formed by a mixture of cells native to a particular anatomical location.

Identifier: DOID:3462
Synonyms: hamartomas; hamartomatous polyp
Parent terms: is a benign neoplasm
Child terms with annotated genes: hamartoma syndrome (10); congenital heart defects, hamartomas of tongue, and polysyndactyly (1); multiple benign circumferential skin creases on limbs (4); Pallister-Hall syndrome (1)
Evidence codes: IEA electronic annotation

Associated genes (8):
- Act42A (Actin 42A): implicated via orthology, IEA based on ACTB (Hsa)
- Act57B (Actin 57B): implicated via orthology, IEA based on ACTB (Hsa)
- Act5C (Actin 5C): implicated via orthology, IEA based on ACTB (Hsa)
- Act79B (Actin 79B): implicated via orthology, IEA based on ACTB (Hsa)
- Act87E (Actin 87E): implicated via orthology, IEA based on ACTB (Hsa)
- Act88F (Actin 88F): implicated via orthology, IEA based on ACTB (Hsa)
- smo (smoothened): implicated via orthology, IEA based on SMO (Hsa)
- tkv (thickveins): implicated via orthology, IEA based on BMPR1A (Hsa)

Further genes annotated to more specific terms (16):
- Akt (Akt kinase)
- betaTub56D (beta-Tubulin at 56D)
- CG18190 (uncharacterized protein)
- CG32371 (uncharacterized protein)
- cher (cheerio)
- ci (cubitus interruptus)
- dpp (decapentaplegic)
- Eb1 (Eb1)
- frtz (fritz)
- gig (gigas)
- mTor (mechanistic Target of rapamycin)
- Pten (Phosphatase and tensin homolog)
- Rheb (Ras homolog enriched in brain)
- Sec23 (Secretory 23)
- Thor (thor)
- Tsc1 (Tsc1)
